# nucleocytoplasmic transport

Organism: Candida parapsilosis CDC317
Source: Gene Ontology annotations
Aspect: biological process
Evidence codes: IEA electronic annotation

The directed movement of molecules between the nucleus and the cytoplasm.

Genes annotated directly: acts upstream of or within, IEA (8):
CPAR2_107420, CPAR2_403790, CPAR2_404650, CPAR2_500240, GSP1, NUP49, SMP2, YRB1

Further genes annotated to more specific terms (14):
CPAR2_100660 CPAR2_106230 CPAR2_206740 CPAR2_213910 CPAR2_302670 CPAR2_303340 CPAR2_404400 CPAR2_702120 CPAR2_808780 ELF1 GCR3 GLE2 NUP188 NUP84

Identifier: GO:0006913
Parent terms: is a nuclear transport
Child terms with annotated genes: nuclear export (11); import into nucleus (3)
